Organism: Homo sapiens
Source: miEAA, GO Annotations indirect mature

microRNAs (288):
hsa-let-7g-3p, hsa-miR-1-3p, hsa-miR-103a-2-5p, hsa-miR-103a-3p, hsa-miR-107, hsa-miR-1178-3p, hsa-miR-1193, hsa-miR-1224-3p, hsa-miR-124-3p, hsa-miR-1245a, hsa-miR-1246, hsa-miR-125a-5p, hsa-miR-125b-5p, hsa-miR-1260a, hsa-miR-1260b, hsa-miR-1266-5p, hsa-miR-1277-5p, hsa-miR-129-5p, hsa-miR-1290, hsa-miR-1295b-3p, hsa-miR-1295b-5p, hsa-miR-130a-5p, hsa-miR-130b-5p, hsa-miR-133a-3p, hsa-miR-133b,
hsa-miR-134-5p, hsa-miR-135a-5p, hsa-miR-137-3p, hsa-miR-148a-5p, hsa-miR-148b-3p, hsa-miR-155-5p, hsa-miR-16-5p, hsa-miR-181a-5p, hsa-miR-181d-3p, hsa-miR-1827, hsa-miR-184, hsa-miR-190a-3p, hsa-miR-1910-3p, hsa-miR-1912-3p, hsa-miR-192-5p, hsa-miR-196a-5p, hsa-miR-196b-5p, hsa-miR-1976, hsa-miR-202-5p, hsa-miR-203a-3p, hsa-miR-204-5p, hsa-miR-206, hsa-miR-21-5p, hsa-miR-211-5p, hsa-miR-2110,
hsa-miR-212-5p, hsa-miR-219a-5p, hsa-miR-22-3p, hsa-miR-221-3p, hsa-miR-2392, hsa-miR-23a-3p, hsa-miR-23b-3p, hsa-miR-23c, hsa-miR-24-3p, hsa-miR-2467-3p, hsa-miR-26b-5p, hsa-miR-296-3p, hsa-miR-29a-5p, hsa-miR-29b-2-5p, hsa-miR-30a-5p, hsa-miR-3120-5p, hsa-miR-3124-3p, hsa-miR-3126-5p, hsa-miR-3140-3p, hsa-miR-3156-3p, hsa-miR-3167, hsa-miR-324-5p, hsa-miR-329-3p, hsa-miR-335-3p, hsa-miR-335-5p,
hsa-miR-337-3p, hsa-miR-338-3p, hsa-miR-339-5p, hsa-miR-345-3p, hsa-miR-3612, hsa-miR-3613-3p, hsa-miR-3614-5p, hsa-miR-362-3p, hsa-miR-3667-3p, hsa-miR-3671, hsa-miR-3679-3p, hsa-miR-3685, hsa-miR-3714, hsa-miR-371a-5p, hsa-miR-371b-5p, hsa-miR-372-5p, hsa-miR-373-5p, hsa-miR-376c-3p, hsa-miR-377-5p, hsa-miR-378a-5p, hsa-miR-382-5p, hsa-miR-384, hsa-miR-3909, hsa-miR-3910, hsa-miR-3920,
hsa-miR-3927-5p, hsa-miR-3934-3p, hsa-miR-3940-3p, hsa-miR-3940-5p, hsa-miR-3941, hsa-miR-3973, hsa-miR-409-5p, hsa-miR-4251, hsa-miR-4252, hsa-miR-4257, hsa-miR-4268, hsa-miR-4271, hsa-miR-4282, hsa-miR-4287, hsa-miR-4301, hsa-miR-4303, hsa-miR-4311, hsa-miR-4319, hsa-miR-4329, hsa-miR-433-3p, hsa-miR-4428, hsa-miR-4432, hsa-miR-4445-5p, hsa-miR-4446-5p, hsa-miR-4448,
hsa-miR-4454, hsa-miR-4470, hsa-miR-4476, hsa-miR-448, hsa-miR-4494, hsa-miR-4499, hsa-miR-4507, hsa-miR-4510, hsa-miR-4513, hsa-miR-4518, hsa-miR-4520-2-3p, hsa-miR-4520-3p, hsa-miR-4522, hsa-miR-4529-3p, hsa-miR-455-3p, hsa-miR-4639-3p, hsa-miR-4643, hsa-miR-4652-3p, hsa-miR-4659a-5p, hsa-miR-4659b-5p, hsa-miR-466, hsa-miR-4666b, hsa-miR-4668-5p, hsa-miR-4685-3p, hsa-miR-4695-5p,
hsa-miR-4710, hsa-miR-4722-3p, hsa-miR-4725-3p, hsa-miR-4726-3p, hsa-miR-4728-3p, hsa-miR-4731-5p, hsa-miR-4732-3p, hsa-miR-4743-3p, hsa-miR-4753-3p, hsa-miR-4755-5p, hsa-miR-4757-5p, hsa-miR-4768-5p, hsa-miR-4776-3p, hsa-miR-4778-3p, hsa-miR-4782-3p, hsa-miR-4783-3p, hsa-miR-4789-3p, hsa-miR-4789-5p, hsa-miR-4804-5p, hsa-miR-487a-5p, hsa-miR-487b-5p, hsa-miR-488-3p, hsa-miR-490-5p, hsa-miR-494-3p, hsa-miR-495-3p,
hsa-miR-499a-5p, hsa-miR-5006-3p, hsa-miR-500a-3p, hsa-miR-500b-3p, hsa-miR-5011-3p, hsa-miR-5011-5p, hsa-miR-504-5p, hsa-miR-506-3p, hsa-miR-508-3p, hsa-miR-508-5p, hsa-miR-5089-5p, hsa-miR-5090, hsa-miR-513a-3p, hsa-miR-5186, hsa-miR-518a-5p, hsa-miR-5197-3p, hsa-miR-5197-5p, hsa-miR-520g-3p, hsa-miR-520h, hsa-miR-532-3p, hsa-miR-548ac, hsa-miR-548bb-3p, hsa-miR-548d-3p, hsa-miR-548h-3p, hsa-miR-548z,
hsa-miR-5580-3p, hsa-miR-5587-5p, hsa-miR-5589-5p, hsa-miR-5590-5p, hsa-miR-564, hsa-miR-5697, hsa-miR-580-3p, hsa-miR-593-3p, hsa-miR-603, hsa-miR-607, hsa-miR-6079, hsa-miR-6086, hsa-miR-610, hsa-miR-6127, hsa-miR-6129, hsa-miR-6130, hsa-miR-6133, hsa-miR-616-3p, hsa-miR-616-5p, hsa-miR-619-5p, hsa-miR-627-3p, hsa-miR-642a-5p, hsa-miR-6499-3p, hsa-miR-650, hsa-miR-6500-3p,
hsa-miR-6506-5p, hsa-miR-6511a-5p, hsa-miR-6516-5p, hsa-miR-659-3p, hsa-miR-665, hsa-miR-670-5p, hsa-miR-671-5p, hsa-miR-6727-3p, hsa-miR-6734-3p, hsa-miR-6744-3p, hsa-miR-6749-3p, hsa-miR-6758-5p, hsa-miR-676-5p, hsa-miR-6760-3p, hsa-miR-6760-5p, hsa-miR-6761-5p, hsa-miR-6766-3p, hsa-miR-6772-3p, hsa-miR-6775-5p, hsa-miR-6780b-5p, hsa-miR-6790-3p, hsa-miR-6809-3p, hsa-miR-6813-3p, hsa-miR-6817-3p, hsa-miR-6818-3p,
hsa-miR-6821-3p, hsa-miR-6823-5p, hsa-miR-6832-3p, hsa-miR-6833-3p, hsa-miR-6834-5p, hsa-miR-6840-3p, hsa-miR-6843-3p, hsa-miR-6845-3p, hsa-miR-6848-3p, hsa-miR-6852-3p, hsa-miR-6855-3p, hsa-miR-6856-5p, hsa-miR-6873-3p, hsa-miR-6873-5p, hsa-miR-6875-5p, hsa-miR-6876-5p, hsa-miR-6878-3p, hsa-miR-6878-5p, hsa-miR-6885-3p, hsa-miR-6887-3p, hsa-miR-6888-3p, hsa-miR-6888-5p, hsa-miR-6895-3p, hsa-miR-7-5p, hsa-miR-7110-3p,
hsa-miR-744-5p, hsa-miR-7702, hsa-miR-7850-5p, hsa-miR-7977, hsa-miR-8065, hsa-miR-8075, hsa-miR-8079, hsa-miR-8087, hsa-miR-8485, hsa-miR-876-5p, hsa-miR-9500, hsa-miR-96-5p, hsa-miR-98-5p

microRNA set: G protein-coupled receptor signaling pathway, coupled to cyclic nucleotide second messenger (GO:0007187)
